Organism: Rattus norvegicus
Source: Rat Genome Database disease ontology annotations
Evidence codes: ISO sequence orthology

Genes annotated directly (7):
- Adipoq (adiponectin, C1Q and collagen domain containing): ISO PMID:19641295
- Gc (vitamin D binding protein): ISO PMID:27931333
- Il17a (interleukin 17A): ISO PMID:20797909
- Mill1 (MHC I like leukocyte 1): susceptibility, ISO PMID:19405864
- RT1-Db1 (RT1 class II, locus Db1): ISO PMID:19405864
- Tnf (tumor necrosis factor): ISO PMID:7640175
- Vdr (vitamin D receptor): ISO PMID:27931333

Disease: Mycobacterium avium complex disease
A primary bacterial infectious disease that results in infection, has material basis in Mycobacterium avium complex (MAC), which is transmitted by inhalation or transmitted by ingestion of via the respiratory or gastrointestinal tract respectively. The bacteria cause disseminated infection in HIV infected people, while pulmonary disease in immunocompetent persons.
Identifier: DOID:2755
Synonyms: Infection due to Mycobacterium intracellulare; MAC disease; Mycobacterium avium complex; Mycobacterium avium infection; Mycobacterium Avium-Intracellulare Infection; Mycobacterium intracellulare Infection
Parent terms: is a primary bacterial infectious disease; is a Nontuberculous Mycobacterium Infections
